Therapeutic Target Database, successful target

Drugs by highest clinical status
Approved: Hydroxystilbamidine Isethionate (modulator); Furazolidone (modulator); Proflavine (binder); Metronidazole (modulator); Nitrofurantoin (breaker); Clofazimine (modulator)
Phase 2: MGB-BP-3


Target: Bacterial Deoxyribonucleic acid (Bact DNA)
